Organism: Homo sapiens
Source: Rat Genome Database Pathway Ontology annotations
Evidence codes: EXP inferred from experiment

Genes annotated directly: EXP from SMPDB (13):
- SLC5A1 (solute carrier family 5 member 1)
- ATP1B2 (ATPase Na+/K+ transporting subunit beta 2)
- ATP1B1 (ATPase Na+/K+ transporting subunit beta 1)
- ATP1B4 (ATPase Na+/K+ transporting family member beta 4)
- ATP1A1 (ATPase Na+/K+ transporting subunit alpha 1)
- ATP1B3 (ATPase Na+/K+ transporting subunit beta 3)
- ATP1A4 (ATPase Na+/K+ transporting subunit alpha 4)
- FXYD2 (FXYD domain containing ion transport regulator 2)
- GCK (glucokinase)
- SLC2A2 (solute carrier family 2 member 2)
- ATP1A3 (ATPase Na+/K+ transporting subunit alpha 3)
- ATP1A2 (ATPase Na+/K+ transporting subunit alpha 2)
- TREH (trehalase)

Pathway: trehalose degradation pathway
Those metabolic reactions involved in the degradation of trehalose. While the synthesis of trehalose does not take place in vertebrates, the catabolic route of its metabolism does occur.
Identifier: PW:0001300
Parent terms: is a trehalose metabolic pathway
